RFX3 (regulatory factor X3)
Homo sapiens, RegNetwork

Targets (8):
TRAF2, RFX4, RFX6, RFX3, RFX1, MAP1A, IL5RA, FGF1
